microRNA set: Caspase activation via Death Receptors in the presence of ligand
Species: Homo sapiens
Database: miEAA, miRPathDB Reactome mature

microRNAs (4):
- hsa-miR-146a-5p
- hsa-miR-21-5p
- hsa-miR-3152-5p
- hsa-miR-34a-5p
